GO term: high-density lipoprotein particle clearance
Species: Gallus gallus
Database: Gene Ontology annotations
Description: The process in which a high-density lipoprotein particle is removed from the blood via receptor-mediated endocytosis and its constituent parts degraded.
Identifier: GO:0034384
Synonyms: HDL clearance
Parent terms: is a plasma lipoprotein particle clearance
Aspect: biological process
Evidence codes: IEA electronic annotation

Genes annotated directly (1):
- SCARB1 (scavenger receptor class B member 1): involved in, IEA
